microRNA set: NuRD complex
Species: Homo sapiens
Database: miEAA, miRPathDB GO Cellular component mature

microRNAs (4):
- hsa-miR-1184
- hsa-miR-3908
- hsa-miR-615-3p
- hsa-miR-652-3p
